# Digoxin n

Organism: Homo sapiens
Source: Harmonizome dataset HMDB Metabolites of Enzymes
Set type: metabolite
Association: protein-metabolite associations by manual literature curation
Measurement: association by literature curation

Genes (12):
- ATP1A1 (ATPase Na+/K+ transporting subunit alpha 1)
- SLCO2B1 (solute carrier organic anion transporter family member 2B1)
- SLCO1A2 (solute carrier organic anion transporter family member 1A2)
- ABCB1 (ATP binding cassette subfamily B member 1)
- CYP11A1 (cytochrome P450 family 11 subfamily A member 1)
- SLCO1B1 (solute carrier organic anion transporter family member 1B1)
- SLCO4C1 (solute carrier organic anion transporter family member 4C1)
- CYP3A4 (cytochrome P450 family 3 subfamily A member 4)
- SLCO1B3 (solute carrier organic anion transporter family member 1B3)
- SLCO4A1 (solute carrier organic anion transporter family member 4A1)
- ABCB11 (ATP binding cassette subfamily B member 11)
- SLCO1C1 (solute carrier organic anion transporter family member 1C1)

Link: http://www.hmdb.ca/metabolites/HMDB14534
